regulation of transforming growth factor beta activation (GO:1901388)
Mus musculus, miEAA, GO Annotations indirect mature

microRNAs (22):
- mmu-miR-1190
- mmu-miR-126a-5p
- mmu-miR-129-5p
- mmu-miR-15a-5p
- mmu-miR-15b-5p
- mmu-miR-16-5p
- mmu-miR-17-5p
- mmu-miR-1906
- mmu-miR-1907
- mmu-miR-195a-5p
- mmu-miR-1968-5p
- mmu-miR-214-3p
- mmu-miR-322-5p
- mmu-miR-466d-5p
- mmu-miR-466i-5p
- mmu-miR-466k
- mmu-miR-466l-5p
- mmu-miR-497a-5p
- mmu-miR-709
- mmu-miR-758-3p
- mmu-miR-761
- mmu-miR-883a-5p
